Factor: nurf-1 (Bromo domain-containing protein;Bromodomain-containing protein;DDT domain-containing protein;Nucleosome-remodeling factor subunit NURF301;Nucleosome-remodeling factor subunit NURF301-like)
Species: Caenorhabditis elegans
Database: ChIP-Atlas target genes
Method: ChIP-seq peaks within 1 kb of the transcription start site, averaged over public experiments; at most 1,000 genes are listed

Genes ranked by mean peak score (1000):
frpr-14, K07E8.7, ska-3, rps-12, ints-5, rpl-35, dnj-11, F38A5.2, set-21, rpl-7A, rps-28, Y41D4B.4, rps-16, mut-15, fib-1, rpl-19, rpl-6, rps-20, ekl-4, Y105E8A.14, mig-5, cct-1, tasp-1, rnf-113, K01G5.10,
rpl-14, cdc-48.1, C06A1.6, R07E4.5, R07E4.3, rpl-37A, bop-1, rpl-3, hsp-60, Y22D7AL.10, ubr-4, ssb-1, rps-15A, polh-1, F53A3.7, Y41D4A.6, Y41D4A.4, rpl-28, mrpl-49, zfyv-19, rpl-15, cup-14, ndub-8, K11H12.8, K11H12.1,
rtfo-1, K09G1.1, rps-23, krr-1, gei-6, dpm-3, B0250.5, rfc-4, eef-1A.1, rpl-11.2, rps-3A, ifet-1, pgap-1, ima-1, dvc-1, K08F9.4, K08F9.1, iff-2, F54C9.14, imp-2, enpl-1, rpl-22, ify-1, vps-39, rps-27,
picd-1, rpl-38, ubql-1, pdi-3, ubxn-6, eif-1.A, H06H21.37, K05C4.7, nrd-1, eef-2, eaf-1, clsp-1, rnf-121, C16C10.4, atp-2, C34E10.12, C34E10.10, spcs-3, K12H4.5, K12H4.3, rpl-34, ppm-1.H, pabp-2, marc-3, vps-72,
C17E4.11, spn-4, spe-39, mcrs-1, atp-1, npl-4.1, nos-3, Y53C12B.1, sao-1, algn-13, R10D12.13, F59E12.6, F59E12.15, ccdc-47, npl-4.2, eif-3.L, nmad-1, hach-1, fau-1, rpl-39, C26F1.3, ash-2, nosr-1, suds-3, rmh-2,
rpl-35A, rpl-18A, farl-11, cyc-2.1, Y17G9B.5, R04F11.5, R04F11.2, srbc-79, sre-1, B0495.9, rpl-13A, lias-1, mek-5, C37A2.8, rpl-10a, Y71F9AL.9, pqn-20, rplp-2.1, etfm-1, cpsf-1, rps-15, F36A2.9, C09D4.6, rplp-1, phb-1,
rpl-27A, rps-27A, rpl-12, lin-54, pbs-3, rnp-6, rde-10, pdi-6, gex-3, ril-1, hda-1, rpl-36A, nuo-1, nbs-1, C09H10.4, rps-17, eelo-2, pola-1, Y47D3A.1, aipl-1, rpl-5, col-38, sec-61.A, rps-18, swsn-3,
sas-5, piit-1, spat-1, F57C2.5, nhr-8, mrps-24, mrpl-1, emc-6, hsp-6, C37H5.5, mtch-1, F43E2.1, frm-5.2, lin-36, C46F11.4, rps-21, atg-18, mrps-7, mrpl-39, gly-7, Y57G11C.3, rps-24, T07A9.14, hxk-2, cdk-9,
spd-5, npp-6, mrpl-15, mboa-6, rps-3, sna-3, rpl-9, lpd-7, K12H4.6, W02D3.4, W02D3.13, rpl-30, pab-1, T14B4.9, T14B4.3, mlcd-1, ucr-1, ddx-15, Y39B6A.43, him-17, glr-6, rps-19, hsr-9, eef-1G, ctf-4,
cox-5A, spe-48, spgt-1, set-16, drr-2, usp-3, rps-6, R148.3, mog-4, Y48C3A.20, rab-19, Y62E10A.23, Y62E10A.20, wee-1.3, Y53C12A.6, Y53C12A.11, hyls-1, hpo-9, R04F11.3, smg-2, plrg-1, haf-6, tre-1, dad-1, F39G3.3,
ven-1, math-33, erfa-3, sec-61.G, clec-264, F32D8.7, F32D8.13, ndua-1, F31D4.5, mec-6, F10E7.5, usp-4, exos-8, mtss-1, mig-22, B0511.11, sqv-1, D2096.5, mog-5, fbxl-3, puf-9, atat-2, rae-1, npp-8, rps-7,
rps-10, tmem-39, fld-1, dnj-29, ndua-2, vig-1, sti-1, cyn-11, T01B7.5, ZC204.13, ima-3, gly-13, B0416.7, cap-1, F33H2.8, F33H2.3, D2024.5, D2024.4, spcs-2, mrg-1, klp-18, cogc-2, Y62F5A.12, tbcd-1, thoc-7,
rpl-29, B0513.4, snr-3, rsp-5, san-1, ZC328.5, swp-1, rpl-23, eif-3.C, rpl-13, ubc-12, rps-9, rbm-3.2, rbm-3.1, lsm-1, ufd-2, phb-2, txdc-9, popl-1, mrps-17, mrps-34, cisd-3.1, cdk-12, atp-3, F27C1.2,
cpf-2, rpn-7, F49C12.9, pbs-5, cox-6B, nduc-2, Y71H2AM.20, ZK1053.2, rbc-2, ndua-8, Y54F10AM.15, hsp-90, C47E8.4, C47E8.11, rpn-3, hsp-110, Y87G2A.18, Y87G2A.1, spt-16, tfg-1, tdpt-1, rpb-3, pas-4, F37F2.2, mak-2,
dlst-1, sqd-1, rps-25, ahsa-1, C01G10.7, rps-13, nfx-1, sec-24.1, pbs-7, F39H11.1, F54D10.5, supr-1, dnj-28, usp-39, nep-18, arf-6, Y116A8C.9, uri-1, mdt-18, rsp-7, lact-3, snu-13, ndc-80, col-2, rpl-10L,
ints-11, glit-1, dnj-14, ucr-11, ears-2, uncp-18, abcf-2, T27E9.2, Y25C1A.8, cct-8, Y55F3AR.2, tads-1, nra-2, lin-53, pqn-70, set-25, ubq-2, frg-1, ZK1010.2, madf-8, gsr-1, snt-2, rps-29, lpd-2, let-611,
cebp-2, let-504, srrt-1, rpl-31, sac-2, rab-7, mex-1, W03C9.5, tba-1, cox-5B, taf-10, K03B4.2, rack-1, fipp-1, gmpr-1, ubc-6, rpl-4, aka-1, B0041.8, Y50D4C.5, abce-1, Y39E4B.10, uba-5, clec-53, lin-7,
Y54G11A.9, Y54G11A.17, elof-1, mars-1, F58B3.6, prp-19, emb-1, K10D2.5, cdk-11.2, npp-9, golg-4, F59A2.5, ubc-9, F29B9.7, F29B9.5, rpl-21, C14B9.10, vha-9, C53C11.4, Y39B6A.34, nol-53, rpl-18, gtbp-1, glt-3, K08F4.3,
hgap-2, tba-2, C47B2.2, aakb-2, Y47D3A.14, xrn-2, clpp-1, spat-2, mecr-2, rpia-1, eef-1A.2, F09E5.8, B0280.9, npp-18, ndab-2, pqn-59, gst-43, copa-1, wdr-20, Y53C10A.6, C08B6.8, C08B6.18, wdr-48, sel-5, bmy-1,
F35G12.12, F09E5.11, pak-2, C45B11.9, C45B11.8, T26A8.4, pdtf-1, prp-18, mccc-1, vps-51, lin-35, snx-13, snr-1, pvf-1, Y39A3CL.7, rplp-2.2, popl-7, agt-1, Y62E10A.24, eif-3.G, dpl-1, nbet-1, Y59E9AL.36, sur-2, hinf-1,
rbm-42, grwd-1, C55A6.10, C55A6.1, rps-4, Y43B11AR.3, mdt-8, puf-12, pas-7, wip-1, ttc-7, larp-1, ddp-1, rbd-1, T23F6.3, rpl-8, calf-1, eco-1, rpl-17, aps-3, Y48G8AL.7, tag-267, tag-266, vps-37, znf-207,
rpa-2, rps-8, vps-50, cey-4, ztf-7, eif-3.J, snfc-5, rnp-4, R07E5.17, zipt-9, pfd-1, F01G4.6, mdt-1.2, pbs-1, K08D12.3, mrpl-47, rpt-2, aps-1, ZK418.5, attf-2, F09G2.2, nrde-4, ccdc-12, Y69A2AR.18, rps-11,
aman-2, F58H1.3, arle-14, abi-1, B0336.13, Y76B12C.6, mcm-7, hpo-18, figl-1, F13H8.2, zip-4, nol-58, daf-15, asb-2, sams-3, cmtr-1, uaf-2, itsn-1, rbmx-2, C30B5.2, atx-2, ecps-1, vps-24, rnh-1.0, pigb-1,
eif-1, chaf-2, Y71G12B.30, ife-3, B0348.10, qdpr-1, dnj-17, fbxc-44, C16A11.2, crt-1, thum-1, eel-1, dnj-7, vps-32.1, icd-1, C56C10.7, eif-3.I, abtm-1, utp-20, F20D12.12, snf-6, app-1, mtg-1, micu-1, Y67H2A.2,
exo-1, rrsr-1, czw-1, Y92H12BR.3, Y92H12BR.2, npp-12, T23H2.3, F44E7.4, num-1, dph-3, dcaf-1, ned-8, hpo-35, Y54E5A.5, rpl-32, ran-3, C26D10.3, tiar-1, lelo-4, C18A3.10, ttr-20, rnh-2, ama-1, gpap-1, scpr-1,
Y105C5A.1272, Y105C5A.1268, tmbi-4, rps-5, rde-4, cox-14, Y70G10A.4, cdt-1, K08F11.1, isp-1, islo-1, lsy-13, tbg-1, rpac-19, glp-4, top-2, npp-3, zyg-1, sam-4, ddl-1, F59E12.17, dnsn-1, C24H12.4, mrpl-45, Y119D3B.12,
gtsf-1, rft-2, ZK858.6, npp-10, cyk-3, rps-2, C49H3.12, sec-6, mdf-1, daf-31, K07H8.2, nucl-1, zipt-11, rpa-4, nurf-1, kbp-3, mcm-3AP, gcn-1, fipr-17, Y48A6B.3, lmtr-3, atp-5, sup-35, Y48A6C.4, nmt-1,
spe-45, gsp-2, bag-1, cct-3, F54A3.6, kat-1, kars-1, rpl-26, cpf-1, Y45G12C.16, C13B7.6, rpl-7, rab-11.1, nrde-2, atad-3, patr-1, dna-2, ndk-1, cert-1, smc-5, knl-2, mdt-26, ift-43, fut-3, edc-4,
copb-2, icd-2, zfr-1, aps-2, rha-1, ddx-19, T07D4.5, tag-30, let-92, ech-2, M162.15, vha-12, tmed-4, Y60A3A.8, pcaf-1, trap-3, sec-61.B, eif-3.H, C41D11.3, mus-101, F37D6.3, rcq-5, his-69, sec-3, wwp-1,
F19F10.11, C50E3.5, tin-9.2, exos-4.1, dli-1, W03F9.1, sri-5, rsr-1, kbp-5, ndua-13, mif-3, F13G3.10, acy-1, nduf-9, Y53G8AL.4, hst-2, mrps-18B, prp-9, W05H12.4, C01A2.1, Y53G8AR.8, Y53G8AR.6, T09F3.2, pqn-21, cye-1,
F54D8.6, tag-65, ccz-1, phf-14, csn-1, rpl-41.2, rpl-41.1, imb-3, gnrr-1, cct-6, alh-9, pash-1, inf-1, flap-1, idi-1, grp-1, K06H7.7, C08F8.2, nsf-1, adr-1, tsfm-1, capg-2, lbp-4, toc-1, rbg-2,
daf-41, daf-18, garr-1, T22C1.12, T22F3.2, ddx-17, aip-1, C08H9.16, his-41, eif-3.E, B0511.17, vha-8, C17H12.2, teg-1, mcm-10, unc-85, fust-1, egl-45, kcmf-1, rpsa-1, rbg-3, B0393.8, smgl-2, Y37E11AM.2, ppfr-2,
D2092.10, tcer-1, ZK1127.5, T01B7.13, ZK1098.2, npp-1, mrpl-28, let-630, hcp-6, tmem-107, rps-26, vha-1, sqv-3, pdi-2, R05H5.3, sec-5, pir-1, arp-1, ntl-4, npp-27, C49H3.4, F13H8.8, praf-3, nap-1, F52A8.1,
rpn-9, T06D8.9, F58F12.1, cit-1.2, cit-1.1, M01E5.4, T01D3.6, mdh-2, hmgs-1, F25B4.4, F20H11.4, F42A9.8, strt-7, tomm-20, vps-22, C27F2.9, pgap-2, mrpl-16, clp-2, spin-4, rsp-3, mrpl-19, ruvb-1, ubxn-4, cyy-1,
ttc-4, rpn-12, rad-23, cdc-14, rif-1.1, F11E6.10, C17G10.13, C17G10.1, F07E5.5, mtx-1, mel-46, dnj-12, dhhc-4, ZK757.1, slc-30A9, Y48G10A.2, mbf-1, nse-4, rcat-1, hsp-1, clec-196, sds-22, cec-3, T09A5.15, F02C12.3,
csb-1, F53H4.4, egl-30, C53H9.4, rab-18, par-2, kbp-4, hpo-29, slc-25A42, cfim-1, Y20F4.4, cdc-73, set-26, tsr-2, rer-1, F46C5.9, misc-1, B0432.10, ech-5, F56B3.11, mcm-2, ent-1, ZK809.5, teg-4, smn-1,
klp-16, ego-2, Y53H1C.3, mfsd-13.1, imb-1, nhr-47, dnj-19, immp-1, gbf-1, rfl-1, col-8, C26H9A.3, ucr-2.1, nmat-1, rcor-1, eef-1B.2, F36A2.7, srpa-68, srh-16, nhr-142, dpy-30, F44E7.9, prp-8, bath-42, pinn-1,
nola-3, smgl-1, pph-4.1, Y75B8A.31, fubl-3, wapl-1, htz-1, ran-1, dkc-1, prp-40, srpa-72, F08D12.12, rab-1, F56C9.10, C39F7.5, dot-1.1, rbx-1, nlp-4, exos-3, ZK287.7, ragc-1, Y24F12A.1, wht-3, har-1, mrpl-55,
C36E6.2, T02E1.2, gtap-2, ZK632.4, rsp-6, rsp-2, rsp-1, C33H5.13, rpt-3, vbh-1, mrpl-17, Y54E10A.6, lam-1, W03F8.4, C09D4.4, C55C3.8, R06C1.4, athp-1, K07A12.5, gmps-1, cap-2, rfc-1, pmp-3, unc-59, W09C5.1,
pole-4, nsun-5, metl-2, C47G2.4, sftd-3, ndub-3, sec-62, tag-281, tag-280, T26E3.4, trap-2, ile-2, fbxa-90, efl-1, trpp-9, rbm-5, mrpl-23, fars-1, T08B2.15, vps-60, F41E6.15, D2005.4, D2005.3, epg-5, rbpl-1
